# GOMF_NAD_DEPENDENT_PROTEIN_LYSINE_DEACYLASE_ACTIVITY

Organism: Homo sapiens
Source: MSigDB 2026.2.Hs, GO molecular function

NAD-dependent protein lysine deacylase activity

Members (6):
- SIRT1 (sirtuin 1)
- SIRT2 (sirtuin 2)
- SIRT3 (sirtuin 3)
- SIRT5 (sirtuin 5)
- SIRT6 (sirtuin 6)
- SIRT7 (sirtuin 7)

Exact source: GO:0141218
